Organism: Homo sapiens
Source: ChEA3 tissue library, fibroblast
Content: genes co-expressed with the factor in samples of this tissue

Co-expressed genes (300):
TNFAIP3, TNF, TRAF1, NUAK2, ZC3H12A, NFKBIA, KRT8P9, NFKBIZ, CTD-2036J7.1, CFLAR, IRAK2, REL, GBP4, C10orf55, BEST1, RP13-672B3.5, ZFP36, CSRNP1, NFKB1, FMNL3, CXCL2, GBP1, XIRP1, IFNAR2, TNFAIP2,
MTAPP2, TYMP, CEBPB, SAMD4A, SOD2, SOCS3, RP11-193I22.2, HLA-F, UBD, NUTF2P5, GBP2, GPR151, EPSTI1, CEP95, CCL3, C11orf96, DIP2C-AS1, TNFSF10, APOL6, ZSWIM4, GEM, ATF3, IDO1, GBP5, SLAMF8,
GUCY1A1, ADAMTS4, RNASE8, JUNB, CXCL11, OR2I1, ISG20, RELB, ICAM1, TGFB3, SOCS1, HLA-V, IFIT3, JUN, ETS1, AC011999.1, PIM3, MX2, PML, DENND3, REPS2, LTB, RNF225, GCSAM, STUM,
FOSB, VCAM1, MARCKSL1P1, LCP2, CCL5, DUSP1, DISP2, PNRC1, BATF2, TAP1, IFIH1, CCL8, ZFHX3, METTL21A, RPL15P4, C15orf40, RP11-136F16.2, RP11-20P5.2, ANKLE2, RUNX1, NOCT, CX3CL1, IER3, ZC3H12C, NR4A3,
CCL3L3, RP11-395C17.1, CXCL9, FMO1, GPR17, GGT5, S1PR3, TNIP1, NOD2, AMPD3, RIGI, PPP1R15A, IFNB1, APOL1, CHRNB2, IRF8, CXCL10, CD74, WTIP, KLF7, CARINH, IFIT1, HCAR2, CIMAP1B, KDM6B,
ST3GAL2, SLFNL1, RASD1, JUND, XXBAC-BPG181B23.6, TEX101, OASL, NOPCHAP1, SASH3, NEURL3, CHD2, SERPING1, RXFP4, TDO2, BMP8B, CCL4L2, STARD13, POLR2J3, FAM241A, CLN5, PTGDR, LGALS9, IFIT2, RP11-814E24.1, AKAP13,
CXCR3, ACAP1, RILPL2, DTX3L, GARIN4, HLA-E, CCL3L1, MEGF11, HOXC12, VMP1, CYSLTR1, YPEL4, ISG15, CNKSR3, C2, NCOA7, MTCYBP18, MORC4, FRK, PTPRE, TTLL5, KIAA1217, FAM228B, BHLHE40, HIVEP2,
CCDC125, TSPAN7, CCR1, TMEM212, CIMAP1A, ZFP36L1, ORC6, WDPCP, AMDHD1, ZNFX1, SULT1B1, MCCD1, ADAMTSL3, IRF7, NR4A1, AFAP1L2, HES4, EGR3, FTO, FAM43A, RASEF, CD274, PLXDC1, ZEB2, DLL1,
CMPK2, ABI2, ENPEP, BLOC1S6, CFAP54, AC004980.7, CEBPD, IFNL1, NFATC2, LPAR4, PI15, MAP3K8, KYNU, C4A, CTSS, C4orf36, DTX1, MTSS1, ABL2, PDHA1P1, HLA-DQA1, RP11-98J23.1, SFT2D2, KLRD1, RP11-192H23.4,
HLA-DRB4, MIPOL1, SPARCL1, SMAD2, BARX1, BBS5, WARS1, HLA-DRA, NDUFB4P11, RP11-56B16.1, HERC5, FMOD, KCNB1, TYRO3P, C2CD3, ING1, TRIB1, KIAA1328, SLC15A3, RYKP1, PPP1R26P1, PRDM1, IER5, TMEM45A, IFI30,
LAP3, CYP3A5, TBX3, ASTN2, ZBTB12BP, CFAP69, BST2, CCL2, GOSR1, TBC1D8B, CXCL3, MT-ND5, ORC4, PCDHA4, COL10A1, PFKFB3, LRRC57, ANKRD60, NFKBID, CDKN1B, MTRFR, CCDC122, RPAP2, MMP7, WDR38,
LEF1, CXCL16, KLF9, ASB3, ZNF469, KLF6, FSIP2, H2AC3P, EGFL6, KPNA5, OR52I1, PLK3, SLED1, HEY2, PARP14, HELZ2, ZNF264, APOL2, PSMB9, TFAP2A, DENND2B, GLIS3, MMP13, RNF19B, IER2

Transcription factor: IRF1 (interferon regulatory factor 1)
